somite 28
Danio rerio, FishEnrichr library Phenotype GeneRIF Predicted zscore

Set type: genes predicted for the term from their co-expression with genes already linked to it

Genes (100):
tmem88a, krt8, ruvbl2, plod1a, hes6, bms1, ddx27, bmp2b, eve1, cdx4, rbmx, lfng, foxc1a, fgf3, rpl36, her1, foxi1, ccndx, alcamb, myf5, cers2b, her8a, lamb1a, polr1d, tbx16l,
naca, gar1, sulf1, wnt5b, sp9, hdac1, tbx16, ssrp1a, dlx3b, hes3, hoxd4a, sec31a, ewsr1a, cdh2, id1, ybx1, kri1, selenoh, rax, unc45b, elavl1a, fzd2, crabp2b, cdkn1ca, dld,
nog1, metap2b, mespba, arf1, yap1, fgf8a, cyp26a1, dusp6, lama1, nop10, pak2a, sec13, fbl, greb1, wls, dkc1, hspb1, znfl1, dpy30, lft1, nom1, fgf4, snu13b, leo1, smo,
etv4, cdx1a, fzd7a, olig4, neurog1, apela, dlc, ccnd1, meox1, psenen, msgn1, sae1, gata5, vox, rps19, hoxc9a, pes1, fgf24, cxcl12b, nkx2.7, arf5, efnb2b, tbxta, ripply1, foxa2
